# RXRA 24833708 CHIPSEQ LIVER MOUSE

Organism: Mus musculus (genes given as human orthologs)
Source: ChEA3, literature ChIP-seq library
Content: genes bound by the factor in one published ChIP-seq study

Putative targets (1591):
HIP1R, DNAJC5G, SLC13A4, SLC25A28, SCMH1, GRAMD1C, EIF4A2, PRPF38B, NTN4, UBE2G2, MIS12, AGPAT4, RTN3, DIO3OS, NIF3L1, UBALD2, ABCA9, NAA25, RCOR2, TAS1R3, EIF4E2, MYPOP, SERPING1, MRPS28, PAPLN,
IL36G, POLA2, BRD3, AMH, ELAC2, EIF2S1, C4B, SPIC, DENND6A, ETNK1, SIPA1L1, HBEGF, PIPOX, POLDIP2, ANGPTL4, PRKAG1, PTPN20, ANKRD36, DDIT4, HEXIM1, TREM2, RALGPS1, IRF6, TUBA4A, CCDC85B,
DLEU7, PYCR1, APC2, DNASE1, MRGPRX1, VAMP1, REG4, CSNK1G2, PITRM1, LAMC2, DENND10, NFASC, VARS2, CORO1B, TLR5, PGS1, MYBBP1A, PYM1, TMEM237, POLR2G, INSR, NPEPPS, GOLGA1, IFIT1, SLC39A5,
EIF4B, KRT222, SLC9A1, PRPF8, LAYN, EPHA2, ANKRD16, SNORD47, TNFRSF1A, PLEKHM3, LPCAT1, GP5, ANKFY1, SSR1, TMUB2, CD52, SENP7, GSTM2, SMYD5, PPP2R1B, SLC1A4, DTL, TRIM9, MAPK9, PUF60,
FBF1, FAM184B, PGAP1, COMMD6, KLF6, PBX4, ZFYVE1, ATP6V1B2, TBCEL, GREM1, BAMBI, ANKRD40, UBE2S, CFAP57, LYPD1, RBM25, LRP5, SNX4, RPS24, CCDC50, RARG, RCAN1, CPN2, SNX16, MED19,
TPRKB, BDH1, AMMECR1L, COX10, EWSR1, CPPED1, PKN3, UBE2K, F8A1, UBE2G1, PLA2G4D, NEUROD2, JAGN1, PAX7, ACTN2, EPX, UHRF2, INTS8, UAP1L1, GNL2, PLEKHJ1, AOC1, UBE2W, TMEM25, MRPL22,
SYT1, INPP5D, RCE1, ZC3H7A, ABHD10, FAM13C, ZG16, ERAL1, ITPKA, CAMK1D, MYH13, SRI, ACY3, ITM2C, SDC1, FRMD6, IQGAP2, CASTOR1, AATF, TATDN2, ZBTB37, COL5A1, HLF, CTHRC1, DTX3L,
TTC39C, NAA60, CAPZA2, POU4F3, STK35, GDI2, RCSD1, CCNE2, ADIPOQ, COMMD1, IAH1, ABTB3, HNRNPU, TMEM39A, PSMD12, SIL1, BOP1, A1CF, BMP3, PRPS1L1, CADM4, DIO3, HMGCS2, NGB, NAAA,
RIMBP3, IGHMBP2, SI, ADAT2, IL13, DIO1, SMTNL2, ARHGAP18, HNRNPA0, EP300, NHEJ1, H2BC14, NAP1L1, FRMD8, NEK5, ATP6V0A1, COQ8A, TMEM207, CHRNE, TGFBR2, CCDC78, RXFP1, RBM11, SUCLG2, EMC9,
PM20D1, CROT, BAG6, TREML1, BLVRA, SNHG1, CPEB4, MAML1, CCDC152, CCDC43, MIR1-1, MAP3K9, PAX8, DOC2B, PSPC1, SYT7, GRB10, COQ6, CLPS, TMEM43, CLDN3, PPP1R2, INTS10, APOD, DHRS2,
LTB, ESPL1, MUS81, HECA, SLC9D1, GLTPD2, PKNOX1, WDR91, MIR199B, MIR377, TNFRSF13B, TRIM14, CNRIP1, SLC29A1, GRTP1, SSH2, DNTT, GTF2H5, ZSWIM4, ZC2HC1C, TUBA8, APOH, MPC2, GNG7, CAPN1,
ZFYVE27, GPX6, PLD5, TAAR3P, ZNF235, TRAPPC3, VWCE, CHIT1, PRRG4, RBFOX2, G6PC3, SPHK1, CASP14, RAB33B, EMC3, SNORD11, INA, CALHM6, ARL4D, PRDM9, SH3PXD2A, CWC15, ALOXE3, CRAT, CRYGS,
CLSTN3, CSN1S2AP, STK24, PPIA, LRRC14B, ARL9, PRLHR, POLR3C, MUCL3, PROM2, AGTR1, NPPC, SNORA64, FARSB, KCNV2, GTPBP4, RABEP1, MTSS1, CDKAL1, ATP7B, RABGAP1L, LY6E, TFB1M, KLHDC7B, BAG2,
MAP2K2, MIX23, NSRP1, DQX1, H3C3, AP1G2, DAPK3, COQ10A, KCNK16, RIC8B, CHCHD10, CYP27A1, FASN, ACLY, UTP6, PLCB2, YPEL2, CHAF1B, CAVIN1, TAAR5, PRKCD, REM2, ARL3, HUNK, PID1,
TECPR2, ZFP41, GALR3, IL31, VMA12, SHD, NDFIP1, NCLN, BCL7B, CEP295NL, STBD1, GPR87, KDM5B, TRAP1, NCKAP1L, HCAR2, THBD, EIF3C, CD7, FSD1, MSLNL, MIR129-1, MYO1G, NAE1, ITGA7,
SLC26A11, FBXO45, MED23, NRG4, LONP1, FAM174B, LCN6, H1-4, TBXAS1, PANK2, PDLIM1, PSMD2, GSK3A, UPK3B, FOXL1, STX12, CRB3, GLIPR1L2, GTSF1, NFXL1, PTPN3, CHD4, NXT1, CUL3, CCDC42,
ARHGEF11, RPUSD1, EIF4G1, HDHD5, FOXJ1, TSC22D1, ETV5, ZDHHC3, ZDHHC14, PKIG, VCPIP1, VEZT, CHRNA7, ZNF148, YPEL1, CCS, NVL, GGT5, WBP2NL, LRRC43, GLP1R, TADA2A, TMC5, SLFN5, MIR449C,
MEX3A, BAAT, ANKRD44, AMN1, TBCD, MEIS2, RELA, EIF4H, SIGLEC1, AP2M1, PDC, KCTD11, KCTD3, LIN28B, CRP, MTAP, NFKBIZ, CDR2L, CHCHD1, MIR23B, FBXL18, HELLS, MAP4K2, NT5C, PLAGL1,
WFDC5, CLEC7A, CCL3, VPS37B, ANKRD9, STARD4, RAB43, NPB, HSD17B13, PIGO, TMEM70, MMS19, STAM2, DDX56, MBIP, CREG2, IFFO2, TRMT6, TFRC, JMY, DDR1, FAM180A, PASD1, DEK, TMED9,
JAKMIP2, ARHGAP12, PCYOX1, CDK5R2, DTX2, AGER, SLC25A43, ACAP2, NFE2L3, SLC25A40, MFAP4, MYOZ3, LY6H, TMEM229B, FAM171A2, ETNK2, IGFBP2, RASGRP1, OTOP2, CFB, FOXN1, CCT5, MXD4, RBBP4, LRRC9,
WDR27, CNPY3, EGLN3, CCN5, FOSL2, EIF4ENIF1, MIR208A, ATG16L1, TAF1B, RAB10, TOP1MT, CAPNS2, SAMD4A, BIN3, SOCS3, RPL36AL, OPRM1, HORMAD2, FAM193A, SNX9, SLC6A13, PLIN5, NLRX1, DGCR6, TMEM44,
AP3B1, BFAR, UBE2T, SH3GLB2, CCDC121, SYPL2, AMER2, CHKA, MRPS21, CCN2, GNL3, DVL3, PDLIM2, CNNM4, KPNA1, PGAM2, CCDC134, ATG3, GPIHBP1, C4BPA, NMRK2, SNORD82, USP16, CXCL10, PLA2G2E,
TCF7, ITPR1, TOX2, GRHL2, UBL4B, U2AF2, VSIG8, ARHGEF18, CATSPERT, CLCN2, RPL27, PHF2, HP1BP3, SLC5A9, RAB26, SDF2, BCCIP, SLC22A5, HRG, CARHSP1, ADAMTS2, FKBP15, CCDC77, PSMB4, STXBP1,
ACSM3, STOML2, CCR10, TIMELESS, TESMIN, FAM135A, ZMYM6, DHDDS, MAPDA, PLPP1, MINDY2, STEAP4, PRSS44P, CCN3, BRMS1, OPN3, UNC119, ODC1, PKDREJ, DNAJC28, EGFL7, FCGR3A, SLC35E3, ASB1, PLRG1,
CD5L, PTMA, TVP23A, PTGS1, DIPK1B, CPN1, MAMDC4, NOTO, RUSC2, DHX57, PITPNA, SVIL, PPCDC, TRANK1, IGFALS, ANKDD1B, PRDM14, DDX46, DSG3, ACAP1, TBX21, HACD2, TSPAN12, SIRT7, LRIG1,
SLC14A1, PAQR6, CEP170, PGAP6, CHRNA1, LRRC24, SV2A, RPS4Y2, LRRC4, STEAP1, TADA3, GPATCH8, RBMS2, B4GALT5, MALAT1, MIP, DNMT3L, RGL3, ABAT, MAD1L1, THAP7, SNORD19, MYMK, DNAJA3, TCF3,
TBCCD1, UBE3D, PELI1, ASPNAT, MTFR2, XBP1, POLR1C, EAF2, SLC16A6, RTN2, CXCL2, CECR2, ADAMTS1, ENAM, SNRNP27, HIGD1B, NRP2, MORN3, CLIP2, SLC25A45, FLII, SHPRH, ARL2, SGPP1, PIGN,
ASB13, A4GALT, NGEF, RPUSD2, LTF, TRMT10C, DIPK1C, DOHH, ZIC2, CDCA7, CBX5, ZBTB46, PCDHGA8, NECTIN3, PSMG4, RGR, SMG5, H3C10, PATE4, NEUROG1, ALDOC, NFKBIE, CD300LD, SLC2A12, TACR2,
DNAJB2, SPNS2, ARHGAP23, POLG2, TTLL12, CRACR2A, C2, MSI1, IGFBP6, CARMIL1, DAGLB, ABT1, EIF2B5, ABLIM3, PDE9A, PRELP, CHRNG, SNX11, NOG, HCRT, AIRN, MDP1, FAM53B, AHSG, GP1BA,
NMD3, FAM43A, SLC9A8, MEI1, SRGAP1, CAPS2, NAGK, HAND1, TJP3, ERFE, PACSIN2, ART4, PRF1, CYTH4, FARP1, RAPGEF2, PTGES2, TRNAU1AP, TUBB4B, CSAD, ACOT1, KNCN, SLC25A11, CRKL, FNTA,
PTGER4, PANX2, SSNA1, RASSF3, PRP4K, EPB41L2, CLN8, CRYZL1, DOP1B, SARAF, IFFO1, LRRC58, CSNK1D, ZBTB4, IKZF4, PLIN4, SEC22A, TRIM56, HLCS, KAT8, IL4, OOEP, AGBL3, RUFY1, MORC3,
WNT6, NEK8, PLCD1, YWHAG, FGF20, DDO, TUBB2B, RAPH1, DPY30, ZSCAN12, SEMA3F, BST1, WNT2B, CWF19L2, SIGLEC15, YARS2, RHBDF2, DUSP14, CCNA2, DGCR2, RASSF8, PLSCR3, TMEM183A, COPG1, LHX2,
USP37, DSCC1, RREB1, NT5DC1, VMAC, QRFP, WNK4, DERA, FLVCR2, PDE10A, CREB3L3, CUL9, PPP1R12C, MRPL40, TBC1D8, SRP72, MRPS17, NT5M, ADAD2, KDM6B, MATN2, TMEM150A, AURKB, GPBP1, RAD9B,
DLG1, BECN1, MIR339, SLC31A2, VTI1B, OSM, SLC61A1, CENPF, IRS1, S1PR4, USP44, MCM4, RFX8, BIRC3, FBXO41, ELANE, PLA1A, VPS41, CDK19, PA2G4, RPS6KB1, USP49, HECW2, ATG2A, SSB,
GAA, ITGB5, MIR135B, PPIL1, LGI1, TMBIM1, ARID5B, TLE2, FAM20A, AKAP12, G2E3, DNAJC21, CIAO1, SNX29, RAB44, TNFRSF8, FBXW5, SKP2, FAM120B, WNK1, ASAP3, ENO2, COL14A1, SLC25A27, CDCA7L,
LST1, SLC25A39, VAV2, TFG, M6PR, BTG1, SMTNL1, CPM, RYK, ARHGEF7, ATXN7L2, PPFIA4, ASPA, TMEM74, MIR574, LRRC39, GLE1, AGO1, PPEF2, TMPRSS9, MCCC2, PPIL2, HNRNPH1, DEPDC7, FOXC1,
TRIO, NOP2, HADHB, CALML4, CHRM5, SH2B3, LRRC45, SET, CHMP2B, SFMBT1, CABP2, RNF24, HSP90AA1, SLMAP, EXOC1, GALT, GRIK4, SLC10A2, TAF6L, RAB3D, GAS5, TULP1, IL1B, ROCK1, GNA15,
CCM2, ADAMTS5, SUSD2, TMEM129, NDUFB4, IMPA2, LMBRD2, UGT1A9, GARIN1B, PLXDC1, MRPS10, ADGRF2P, PPP1R3C, MIR21, SEH1L, SKIL, GSG1, ATP8A2, BTN2A2, B3GALNT1, MDC1, STAG1, HBP1, PARL, PLK3,
USP8, NUDT13, EIF2B3, OTP, CBLB, BPNT1, SLC4A3, FBXO32, PKP2, PHF3, H2AC4, QSOX2, MC5R, EIF5A2, HSPBAP1, HNF4G, LRCH3, ACSBG2, HEXD, SYT12, TEAD3, C6, S100A8, MCUR1, LZTR1,
FAU, XKR9, AGRN, SLC1A6, TUT1, AKAP1, KRTAP4-1, FSCN2, HSD11B1, SLC25A33, L1TD1, C1QL4, PAK6, PRR3, RASGEF1C, GALR2, WDR41, GTF2H4, PLD1, RRH, ANKRD24, LEMD3, UBR7, PBXIP1, ZC3H10,
DEXI, NOL10, HTRA4, CEP97, STRADA, WFDC11, MIF4GD, ABHD4, PACRG, PROP1, COG3, SACK1H, TMEM151B, AS3MT, KRTAP1-5, RPP25, ALG3, NUP133, HIGD2A, SLC38A3, PTPRN2, CCNL2, NAB2, SUSD3, CRYGC,
MIR375, DEF6, NRBP2, HYI, GTF3C3, WHRN, RHOB, LIFR, HPCAL1, SORT1, HASPIN, CEBPD, PROX1, LY6G6E, AEBP1, UNG, KCNJ4, EFR3B, CMTM7, GFOD1, MYL6B, ZC3H12C, SIPA1, XTBD1, ASIC4,
TRAM2, SAPCD1, CFAP44, TNFSF14, SNX31, RPL31, PIP5K1C, KCNG3, TCEA3, SCUBE3, NUP85, EIF2D, STIMATE, EXTL2, DLX1, ADPRH, LECT2, DUSP15, HYAL2, SLC5A10, MIR147A, VARS1, RBM19, NDUFV3, MRTFA,
CXCR6, ONECUT2, RNF144B, STAU1, HOMEZ, CRK, SRP9, R3HCC1, MPO, CAPN2, NEK2, DDX41, G0S2, DNPEP, POLR3A, MIR141, LSG1, CNPY1, POLR3K, TM9SF3, SYDE2, GOLGA5, MYH6, NAA50, USP30,
FOXD1, TIMP2, POU5F2, IGF2R, ASB6, KCNJ12, ALKBH5, COL18A1, NUP188, SNORD87, SHPK, QSER1, KDM1A, DUSP22, UOX, REPIN1, TTC27, ATP6V1C1, DTNB, BICD1, TMEM82, DXO, SLC25A19, RD3, PACSIN1,
HESX1, GCSAM, CCDC92, CCDC57, DRC11, MYH4, RFX5, OLIG1, LHFPL2, CRYM, SPATA2, CCDC88B, TARBP2, HOGA1, ODAD4, SLC39A8, CHRM4, CDK5RAP3, IL7, FAM162A, TFB2M, SELENOW, KRT27, BPTF, PCDH1,
ASB10, HHATL, PLEKHH1, SDHAF1, GBP6, SLC35F3, LMO2, FASTKD4, SLC6A4, KLHL22, PRSS41, ST13, GPR151, SLC6A17, TPI1, ARRDC3, MLF2, SERPIND1, UBTF, CRYGD, KLHL24, FGFR4, DNAJC4, TMEM114, RBM17,
LYPD3, LRRC14, ARHGEF2, KDELR3, POLM, SOX21, AK1, VPS8, IGSF10, HSDL1, PAN2, REV3L, SLC16A12, MCM9, ADAM7, GLDC, LRP10, SMIM11, C5AR1, MIR144, ZCCHC8, TMCC3, MYT1L, SP7, EIF3K,
WDR33, CDHR4, CNDP2, RTN4RL2, PELO, AMDHD2, EFHC1, AHI1, FETUB, TMT1B, PDIA5, YAP1, MIR214, TTLL9, CD300C, KMT5B, FAABTP, KDM8, DMC1, CENPV, TNP2, LIPG, ATF4, EVPL, NECTIN4,
GNAT2, PEDS1, TBC1D30, PSEN1, EGR2, TOMM70, MXD3, AGBL5, FYTTD1, TUG1, MX2, DCP2, RNPS1, CSF3, RUMY1, MIAT, TTC9B, MGAT1, FBXO48, FLYWCH2, ANKRD39, CDC25B, MYBPC3, RANGAP1, SLC12A5,
EDEM3, MGAT4B, AARSD1, HFE, PNKD, SNRPB, NRM, CCDC3, DLGAP5, DUSP10, SLC4A8, H2BC6, SRSF9, THEMIS, RFC1, IFNGR2, SRD5A2, SH3BP4, ARF3, ERRFI1, MSTO1, SP1, FBLN2, PTX4, TOB1,
ATPAF2, CNPY2, KNG1, DCTN1, C1QTNF3, JADE2, KGD4, PDE6G, DYRK3, RAMP2, DDI2, SQSTM1, ZCCHC3, ZFR2, FAM161A, CSHL1, ELFN2, CD63, NPFFR1, SIX5, SEC14L4, CEP131, CD79A, COG8, MIRLET7B,
PARP1, IKBKE, PCSK1, DNAJC22, NUBP1, DUSP7, ICA1L, ADAMTS14, SYVN1, SOCS1, PPM1A, CDH16, AGXT2, MEA1, CALHM5, ATP6V1A, ARMC9, ETF1, STAT6, EXOC7, MIR126, NRROS, ATP5PO, TERC, SLC31A1,
YPEL5, COX7C, ABCA5, NOLC1, TGM6, CYP11B1, GNMT, LUC7L3, EFHD2, B4GALNT2, GPR162, HAVCR1, CRYAB, TYW2, FREM2, DDX4, MZF1, SMPD4, ACTA2, RPS26, NDUFA6, SDF2L1, JCHAIN, SFTA2, WDFY1,
IL22RA1, MIB1, PDP2, VASN, PEF1, KLF16, RBM47, PDLIM4, TNFAIP2, CMTM5, WIPI1, RPL37A, RUFY4, KPNA3, DCAKD, NOTCH2, NR2F6, SOX30, SUMO3, FCGR2B, CLDN1, LYPD2, PLEKHN1, ENTPD7, PCYT1A,
PGBD1, UBALD1, TSPYL4, LGMN, PCYT2, INTS5, PPIF, PROS1, YIF1A, FKBP2, HINT1, MYL2, MROH1, PI16, ADCY10, ZNHIT2, RNF41, PRR11, TMEM106A, MTMR4, NR1I2, FNIP2, DYNC2LI1, NAGLU, HSD17B1,
TCIRG1, HECW1, PPP4R3A, COMMD8, SNAI2, HES1, BCL9L, MRPL20, ELL2, FOXP1, CYB5D2, NUFIP2, ZBP1, ANKRD34A, NKX2-2, ADPRHL1, CCNYL1, CCDC127, PNPLA6, PHOSPHO1, SRP14, IL19, ARHGAP40, NGDN, CAND1,
TBL2, RIMS4, CDC45, ARPP19, HCN3, RPRML, SPAG4, JSRP1, FADS1, RAPGEFL1, CIMAP1B, FAM117A, PPDPF, AK5, SNORA75, TMED6, HEG1, GTPBP8, SLC29A2, ONECUT3, IFNLR1, TRIM38, HSPB9, SLC17A3, CLTC,
RTP3, LPAR3, MGLL, H2BC4, RNASEK, F12, PARVG, DNMBP, PPP1CA, PSORS1C2, MTMR12, GLS2, TNK1, ASB16, PTGDR, RHBDL3, NR1D1, SREBF1, CWC25, GSTM5, TAC1, HEXIM2, MON2, MYO1A, VAC14,
GGNBP2, WDR37, SLC2A6, CTNNA3, GSTA3, FAM53C, SLC25A10, CLDN14, B4GALNT3, NLGN2, KLC1, CYYR1, AXIN1, SMAGP, PIK3CD, SCAND3, UBXN6, AGPAT1, TONSL, TICAM1, ARHGDIA, AARS2, SPATA24, ORMDL3, SNN,
MAPK15, PRRX2, PYGL, TGFB3, TMEM123, TRIP12, SLX4, PDF, REP15, ARL8A, ACOT2, GPC6, CCNB2, HTR2B, SCD5, NGFR, TRIP11, RBP3, VPREB3, NLK, PDIA4, GUCA1A, SGSH, PCOLCE2, ZFP36,
ANKRD52, MGRN1, H2AZ2, NPAS4, CEP55, WDR77, BAHD1, SLC44A3, FPGS, GAR1, TSPAN10, MIR802, SNORD23, TSPAN9, CHI3L1, CHTF18, IGF2BP1, RBM22, UHMK1, MIR874, SSBP3, FANCE, SLC26A2, RNF215, ST6GAL1,
CCL4, TENT5B, MAGEA1, SPG21, PHIP, TMPRSS12, CASC3, STK38, NEMF, ZDHHC8, AAAS, CCDC85C, KCNC2, MYO1C, MSMB, PPL, COPS7A, DENND1A, BICRA, LRRC55, PDE6C, GEMIN5, NFIC, DUS1L, MIR190B,
CHAD, IFT140, CDC37L1, ACAA2, CHD2, SESN1, NUDT6, FBXO21, ACKR3, PLA2G3, DMXL1, RNF130, B3GNT2, HOXC13, PHYHD1, TANC1
